GO term: lateral element assembly
Species: Sus scrofa
Database: Gene Ontology annotations
Description: The cell cycle process in which lateral elements are formed. Axial elements form a proteinaceous core between the two sister chromatids of each chromosome; the two axial elements then connect along their entire lengths by fine fibers known as transverse filaments, forming the lateral elements.
Identifier: GO:0051878
Parent terms: is a cellular component assembly; is a meiotic cell cycle process; part of synaptonemal complex assembly
Aspect: biological process
Evidence codes: IBA biological aspect of ancestor

Genes annotated directly (1):
- SYCP1 (synaptonemal complex protein 1): involved in, IBA
